# PMC2634254__F2

Organism: Homo sapiens
Source: Harmonizome dataset PFOCR Pathway Figure Associations 2024
Set type: pathway
Association: protein-pathway associations extracted from figures in published literature
Measurement: association by literature curation

Embryonic liver development (Pathway Figure Optical Character Recognition, )

Genes (8):
- BMP4 (bone morphogenetic protein 4)
- PROX1 (prospero homeobox 1)
- HNF4A (hepatocyte nuclear factor 4 alpha)
- AFP (alpha fetoprotein)
- FGF2 (fibroblast growth factor 2)
- ALB (albumin)
- HGF (hepatocyte growth factor)
- FGF1 (fibroblast growth factor 1)

Study: PMC2634254
Link: https://pfocr.wikipathways.org/figures/PMC2634254__F2.html
